Organism: Homo sapiens
Source: Harmonizome dataset GO Biological Process Annotations 2025
Set type: biological process
Association: gene-biological process associations from curated gene annotations
Measurement: association by literature curation

Genes (85):
ALKBH4, ANK3, ANLN, ARL3, AURKB, BBS4, BIN3, BIRC5, CDCA8, CECR2, CENPA, CEP55, CHMP4B, CKAP2, CUL7, DCTN3, DHDDS, ECT2, EFHC1, ESPL1, EXOC1, EXOC2, EXOC3, EXOC4, EXOC5,
EXOC6, EXOC6B, EXOC7, EXOC8, INCENP, IST1, JTB, KIF20A, KIF23, KIF4A, KIF4B, LUZP1, MITD1, MYH10, MYH14, NOX5, NUSAP1, PDCD6IP, PLK1, PROC, RAB35, RACGAP1, RHOA, RHOB, RHOC,
ROCK1, ROCK2, ROPN1B, RTKN, SEPTIN1, SEPTIN10, SEPTIN11, SEPTIN12, SEPTIN14, SEPTIN2, SEPTIN3, SEPTIN4, SEPTIN5, SEPTIN6, SEPTIN7, SEPTIN8, SEPTIN9, SNX18, SNX33, SNX9, SON, SPAST, SPIRE1, SPIRE2, SPTBN1,
STAMBP, STMN1, SYNGAP1, TRIM36, TTC19, UNC119, USP8, VPS4A, VPS72, ZNF365

Set: cytoskeleton-dependent cytokinesis
A cytokinesis that involves the function of a set of proteins that are part of the microfilament or microtubule cytoskeleton. (Gene Ontology, GO_0061640)
Link: http://amigo.geneontology.org/amigo/term/GO:0061640
